Cell type: Choriocapillaris cell, Choroid
Species: Homo sapiens
Database: CellMarker 2.0
Papers: Single-cell transcriptomics of the human retinal pigment epithelium and choroid in health and macular degeneration. Proceedings of the National Academy of Sciences of the United States of America 2019 (PMID 31712411)
Tissue: Choroid
Condition: normal

Marker genes (2):
- CA4 (carbonic anhydrase 4): experiment (PMID 31712411)
- PLVAP (plasmalemma vesicle associated protein): experiment (PMID 31712411)
